Organism: Mus musculus
Source: miEAA, miRBase Seed family mature

microRNAs (1):
mmu-miR-7082-5p

microRNA set: ACGGGCA
